Gene list: CHUK
Species: Homo sapiens
Database: Harmonizome dataset NURSA Protein-Protein Interactions
Description: conserved helix-loop-helix ubiquitous kinase. This gene encodes a member of the serine/threonine protein kinase family. The encoded protein, a component of a cytokine-activated protein complex that is an inhibitor of the essential transcription factor NF-kappa-B complex, phosphorylates sites that trigger the degradation of the inhibitor via the ubiquination pathway, thereby activating the transcription factor. [provided by RefSeq, Jul 2008] (NCBI Entrez Gene Database, 1147)
Link: http://www.ncbi.nlm.nih.gov/gene/1147
Set type: interacting protein
Association: protein-protein associations by co-occurrence of proteins in complexes recovered using IP-MS
Measurement: protein complex by immuno-precipitation followed by mass spectrometry

Genes (2):
- IKBKG (inhibitor of nuclear factor kappa B kinase regulatory subunit gamma)
- IKBKB (inhibitor of nuclear factor kappa B kinase subunit beta)
